Organism: Danio rerio
Source: Alliance of Genome Resources disease annotations
Evidence codes: IEA electronic annotation; TAS traceable author statement

Associated genes (3):
- cnr1 (cannabinoid receptor 1): implicated via orthology, IEA based on Cnr1 (Rno)
- mmp9 (matrix metallopeptidase 9): marker via orthology, IEA based on Mmp9 (Rno)
- depdc5 (DEP domain containing 5, GATOR1 subcomplex subunit): implicated, TAS (udm102) PMID:29861134; TAS PMID:29761115

Further genes annotated to more specific terms (103):
abcb4 actb1 actb2 add1 adka adkb agt ak2 aqp4 avp cabp1b cacna1aa cacna1ab casp2 cdc42 cdc42l chrna2a chrna2b chrna4b chrnb2 cpa6 crhb crhbp cxcr4a cxcr4b
cyfip1 dbn1 dclk2b dlg4b dtnbp1a dtnbp1b fosaa fosab foxo3a foxo3b fyna fynb gal gdnfa gdnfb glud1a glud1b glula glulb grik5 grin2ba grin2bb grm1b homer2 kcna1a
kcna1b kcnab1a kcnab1b kcnt1a kcnt1b lgi1a lgi1b map2 mapta maptb mbpb mhc1uba mhc1uma mhc1zba mhc1zca mhc1zda mhc1zea mhc1zfa mhc1zja mtor napaa napab nos1 nprl2 nprl3
npy npy1r npy2r npy2rl nsfa nsfb ntrk2a oxt pdyn pgfa pgfb prickle1a ptprz1a ptprz1b rasgrf1 reln scn1lab shha shhb slc32a1 slc6a1a slc6a1b tbc1d24 vdac2 ywhabl
ywhaqa ywhaqb ywhaz

Disease: focal epilepsy
An epilepsy that is characterized by seizures that are preceded by an isolated disturbance of a cerebral function and arise from an epileptic focus, a small portion of the brain that serves as the irritant driving the epileptic response.
Identifier: DOID:2234
Synonyms: abdominal epilepsy; amygdalo-hippocampal epilepsies; Amygdalo-Hippocampal Epilepsy; benign occipital epilepsies; Benign Occipital Epilepsy; Childhood Benign Focal Epilepsy
Parent terms: is a epilepsy
Child terms with annotated genes: familial focal epilepsy with variable foci (4); temporal lobe epilepsy (94); benign epilepsy with centrotemporal spikes (1); frontal lobe epilepsy (6)
